Organism: Rattus norvegicus
Source: Alliance of Genome Resources disease annotations
Evidence codes: IEA electronic annotation

Associated genes (1):
- Flna (filamin A): implicated via orthology, IEA based on FLNA (Hsa)

Disease: otopalatodigital syndrome type 2
An otopalatodigital syndrome spectrum disorder characterized by disabling skeletal anomalies and variable malformations in the hindbrain, heart, intestines, and kidneys that frequently lead to perinatal death in males and less severe phenotypes in females that has material basis in hemizygous or heterozygous mutation in exons 3, 4, or 5 in males or exons 28 or 29 in females of the FLNA gene on chromosome Xq28.
Identifier: DOID:0111784
Synonyms: Andre syndrome; Faciopalatoosseous syndrome; FPO; OPD2; OPD II Syndrome; OPD Syndrome 2
Parent terms: is a X-linked dominant disease; is a otopalatodigital syndrome spectrum disorder
